glucosaminyl-phosphatidylinositol O-acyltransferase activity (GO:0032216)
Mus musculus, miEAA, GO Annotations indirect mature

microRNAs (1):
mmu-let-7b-5p
